Disease: carpal tunnel syndrome 2
Species: Xenopus laevis
Database: Alliance of Genome Resources disease annotations
Description: A carpal tunnel syndrome that has material basis in heterozygous mutation in the COMP gene on chromosome 19p13.11.
Identifier: DOID:0070467
Synonyms: CTS2
Parent terms: is a autosomal dominant disease; is a carpal tunnel syndrome
Evidence codes: IEA electronic annotation

Associated genes (2):
- comp.L (cartilage oligomeric matrix protein L homeolog): implicated via orthology, IEA based on COMP (Hsa)
- comp.S (cartilage oligomeric matrix protein S homeolog): implicated via orthology, IEA based on COMP (Hsa)
